# oxoglutarate dehydrogenase (succinyl-transferring) activity

Organism: Danio rerio
Source: Gene Ontology annotations
Aspect: molecular function
Evidence codes: IBA biological aspect of ancestor; IEA electronic annotation

Catalysis of the reaction: N(6)-[(R)-lipoyl]-L-lysyl-[dihydrolipoyllysine-residue succinyltransferase] + 2-oxoglutarate + H+ = N(6)-[(R)-S(8)-succinyldihydrolipoyl]-L-lysyl-[dihydrolipoyllysine-residue succinyltransferase] + CO2.

Genes annotated directly (3):
- ogdha (oxoglutarate dehydrogenase a): enables, IEA
- ogdhb (oxoglutarate dehydrogenase b): enables, IEA; IBA
- ogdhl (oxoglutarate dehydrogenase L): enables, IEA; IBA

Identifier: GO:0004591
Synonyms: oxoglutarate dehydrogenase (lipoamide) activity
Parent terms: is a oxidoreductase activity, acting on the aldehyde or oxo group of donors, disulfide as acceptor
